resistance to chemicals: abnormal (methyl methanesulfonate)
Candida albicans SC5314, Candida Genome Database phenotype annotations

Parent terms: is a resistance to chemicals: abnormal

Genes whose perturbation gives this phenotype (9):
- ATG13: null, homozygous diploid, classical genetics, mutant lacks autophagy in response to DNA damage PMID:38132782
- ATG17: null, homozygous diploid, classical genetics, mutant shows an intermediate phenotype (weak autophagy) between wild type and most Atg mutants PMID:38132782
- MEC1 (protein kinase): null, homozygous diploid, classical genetics, mutant shows reduced autophagy and lack of autophagosome assembly in response to DNA damage PMID:38132782
- ATG11: null, homozygous diploid, classical genetics, mutant lacks autophagy in response to DNA damage PMID:38132782
- ATG18: null, homozygous diploid, classical genetics, mutant lacks autophagy in response to DNA damage PMID:38132782
- ATG1 (serine/threonine protein kinase): null, homozygous diploid, classical genetics, mutant lacks autophagy in response to DNA damage PMID:38132782
- PSP2: null, homozygous diploid, classical genetics, mutant shows reduced induction of autophagy in response to DNA damage PMID:38132782
- RAD53 (serine/threonine/tyrosine protein kinase): null, homozygous diploid, classical genetics, mutant shows reduced autophagy and lack of autophagosome assembly in response to DNA damage PMID:38132782
- DCP2 (decapping enzyme complex catalytic subunit): null, homozygous diploid, classical genetics, mutant shows reduced induction of autophagy in response to DNA damage PMID:38132782
